# Proximal symphalangism

Organism: Homo sapiens
Source: Orphanet rare diseases and associated genes

A rare genetic bone disorder characterized by ankylosis of the proximal interphalangeal joints, carpal and tarsal bone fusion, and conductive hearing loss in some patients.

Associated genes (2):
- GDF5 (growth differentiation factor 5): disease-causing germline mutation(s) (gain of function), PMID:18283415 PMID:16892395
- NOG (noggin): disease-causing germline mutation(s), PMID:11846737 PMID:24326127

Identifier: ORPHA:3250
Parent terms: is a Non-syndromic joint formation defects; is a Syndrome with synostosis or other joint formation defect
